GO term: site of double-strand break
Species: Gallus gallus
Database: Gene Ontology annotations
Description: A region of a chromosome at which a DNA double-strand break has occurred. DNA damage signaling and repair proteins accumulate at the lesion to respond to the damage and repair the DNA to form a continuous DNA helix.
Identifier: GO:0035861
Synonyms: site of DSB
Parent terms: is a site of DNA damage
Aspect: cellular component
Evidence codes: IBA biological aspect of ancestor; IEA electronic annotation; ISS sequence or structural similarity

Genes annotated directly (14):
- ACTR2 (ARP2 actin related protein 2): located in, ISS
- ACTR3 (ARP3 actin related protein 3 homolog): located in, ISS
- HTATSF1 (HIV-1 Tat specific factor 1): is active in, IBA; IEA
- MRE11 (MRE11 homolog, double strand break repair nuclease): is active in, IBA; ISS | located in, IEA
- NBN (nibrin): located in, IEA | is active in, ISS
- PARP1 (poly(ADP-ribose) polymerase 1): located in, IEA | is active in, ISS
- RAD17 (RAD17 checkpoint clamp loader component): is active in, IBA; IEA
- RAD51 (RAD51 recombinase): is active in, IEA | located in, IEA
- RFWD3 (ring finger and WD repeat domain 3): colocalizes with, IEA
- RIF1 (replication timing regulatory factor 1): located in, IEA; ISS
- RPA2 (replication protein A2): colocalizes with, IEA | is active in, IBA
- SAMHD1 (SAM and HD domain containing deoxynucleoside triphosphate triphosphohydrolase 1): located in, ISS
- UFL1 (UFM1 specific ligase 1): located in, IEA; ISS
- UIMC1 (ubiquitin interaction motif containing 1): is active in, IBA; IEA

Genes annotated directly: is active in, IBA | located in, IEA (12):
CGAS, SMC6, TP53BP1, RNF8, SLF1, RNF138, APLF, PARP3, RNF169, SHLD2, RNF168, SHLD3

Genes annotated directly: is active in, IEA (17):
ATM, BRCA2, BRD9, CHD1L, DMC1, MMS22L, NHEJ1, POLL, POLQ, RAD54B, RAD54L, RBBP8, RPA1, SMARCA5, SPO11, STK38, TOPBP1

Genes annotated directly: is active in, IBA (9):
- ZGRF1 (zinc finger GRF-type containing 1)
- CNTD1 (cyclin N-terminal domain containing 1)
- HUS1 (HUS1 checkpoint clamp component)
- SLF2 (SMC5-SMC6 complex localization factor 2)
- DDB1 (damage specific DNA binding protein 1)
- REV1 (REV1, DNA directed polymerase)
- RAD52 (RAD52 homolog, DNA repair protein)
- PAXX (PAXX non-homologous end joining factor)
- WDR70 (WD repeat domain 70)

Genes annotated directly: located in, IEA (17):
PRPF19, INTS3, HELB, PCYT2, RAD18, NABP2, SMARCAD1, TIMELESS, ATF2, POLH, XRCC4, RAD50, H2AX, ESCO2, SMCHD1, SMARCAL1, NABP1
